Smc3 (structural maintenance of chromosomes 3) (part 3 of 3)
Mus musculus, TFLink, small- and large-scale evidence

Targets, continued:
Trav13n-4 Bsg Ikzf2 Vipas39 Asic5 Depdc5 Hyal3 Olfm1 Btbd3 Fam89b Rsf1 Abhd17c Babam2 Tmeff2 Myocos Mad2l1 Spink10 Sec22c Tmem126a Cenpv Fosl1 Srrd Itpka Esyt2 Ca3
Hmgn3 Bach1 Slirp Intu Tmem94 Fam169b Eftud2 Mthfs Snrpa1 Mkrn1 Tmem271rt Trappc3 Stmn2 Dennd2c Fbxo44 Pbx3 Epg5 Fbxl6 Pcdha10 Gm20715 Rnf128 Pld1 Vps25 Fabp5 Dcun1d4
Cd164 Rbbp7 S100a5 Tpd52l2 Ppp2r5a Limd2 Rasgrp2 Ipo5 Inafm2 Blcap Comtd1 Trim25 Dcaf12 Lgals8 Gkap1 Jrk Cklf Kiaa0895 Emc4 Ajap1 Mgat5b Myo5a Psmg2 Carmil1 Bsdc1
Snrnp35 Tmem131 Cdc42ep5 Plcb3 Chd9 Bpifb4 Mylip Enkur Tacc3 Ccl9 Rbm6 Pip4k2a Vegfd Tnfsf11 Trav5-4 Dgkh Fam219b Ccdc122 Drc8 Rabif Zfp369 H2ac13 Clptm1l Nifk Trpm6
Smc3 Osgep Rps8 Pofut4 Tmem184b Apba1 Tceanc2 Cp Nckap1l Numa1 Tsnaxip1 Dcph1 Col12a1 Btbd1 Camkmt Cdin1 Lin52 Mier1 Bhlhb9 Catsper4 Lars2 Gbf1 Mib2 Il17ra Trbv14
Rnf114 Hltf Mid1 Ak4 Cabp4 Ado Hps3 Uggt2 Fhip2a Glg1 Hdhd3 Prr33 Rsrp1 Eif1 Crx Slc35f5 B4gat1 Ighmbp2 Tcerg1 Iqcg Rpl27 Cdca7 Nudt7 Pan2 Sema6d
Dhx40 B4galt7 Pcdhb20 Dnlz Zxdc Sdhaf4 Cracr2b Hdac1 Mpp4 Gca Gas7 Mmp9 Rps18 Rara Osbpl1a Barhl1 Iah1 Glipr1 Pierce2 Trio Atosb Ggnbp1 Ly6k Prkaa2 Apol8
Mrpl24 Haus2 Lfng Polr1e Syngr4 Nol7 Rexo2 Txlng Atpsckmt Zfp365 Rpf2 Pdcd6 Prkx Glud1 N4bp2l1 Map4k4 Scn1b Rasal2 Chaf1a Mylk Htr7 Pcdhb3 Zscan29 Gtf2a1 Ninj2
Nsd2 Pram1 Foxp1 Trim46 Hpca Ubxn2b Rnf121 Asb4 Hmgn1 Ctsz Kcnn2 Cdk17 Chst15 Mrpl39 Celf5 Pigp Tmtc4 Sbds Sirpa Ndufb3 Tiparp Nfatc2 Plxdc2 Or10al5 Sfmbt1
Rnaset2b Slc45a1 Med25 Acsl3 Mtm1 Psmd13 Gnpda1 Ggt7 Brap Snapc5 Arid4b Dbp Hsph1 Ptpn7 Pkdrej Arhgap12 Tdrd3 Clk2 Ankrd68 P4ha1 Sat2 Tada2b Ncapd2 Ppig Mrpl11
Lta Gm20458 Cd3g Dll1 Chchd5 Taf1c Marveld3 Nfia Klf11 Mrc2 Ythdc1 Mast2 Emc10 Pabpc1 Vma12 Krt13 Ca9 Tgm2 Rpl18 Art2b Slitrk5 Hdac4 Rab3ip Ccdc121 Trbv12-1
Dhx57 Aplp2 2310061I04Rik Clu Aarsd1 Pes1 Rab5c Fam168a Rala Tubb6 Pax5 Tagln2 Elp6 Creld1 Fndc1 Acsl1 Ptbp2 Zfp74 P4hb Rab10 Cd36 Desi1 Sec23ip Mettl8 Map1lc3b
Tafa2 Lgals1 Efemp2 Dlgap3 Rab37 Gsn Gsk3b Atp6v0d1 Grina Kat5 Tfg Ncald Slc10a6 Dcdc2a Dnah9 Mfap3l Ccnjl Sun1 Cfap45 Pabir1 Gm6569 Atrn Adgrv1 Larp1b Bin1
Prkaca Tmem68 Crmp1 Hcfc2 Scamp5 Six1 Usp48 Mtcp1 Gpr152 Adam9 Rit1 Zfp791 Sstr2 Atp5me Inhca Gabpb1 Rad51c Pigo Pds5a Fam131a Nsun5 Bpnt1 Nfkbiz Tmem176b Sh2d1b1
Gm28042 Ap1g1 Lig4 Lamp1 Bmal1 Zfp384 Fancd2 Cbx8 Cgref1 Tut7 Dsn1 Washc5 Spo11 Ppp6r1 Nup54 Chrnd Foxj1 Slc16a6 Npdc1 Ppcs Lgals2 Jade1 Gclm Vdac1 Csmd3
Errfi1 Nxt1 Phf7 Efl1 Exosc5 Setbp1 Cfap298 Ube2z Pold1 Pomp Psmb10 Igsf10 Nsrp1 D130043K22Rik Sema3d Txnl1 Ankrd52 Alkbh7 Glra2 Ccdc6 Dennd6a Katnal1 Amacr Smdt1 Lin9
Apbb1ip Nhlrc2 Runx3 Lztr1 Rcsd1 Snx30 Eif5 Gm10032 Pcf11 Slc25a30 Zfp280d Med8 Dhrs9 Ubap2l Insm1 Cebpb Meiosin Sox9 Bank1 Syt8 Nt5c Slc7a2 Rps20 Syn2 Pwwp3a
Gypa Itgal Ralgapa2 Slc35b1 Ahctf1 Ccdc125 Ttll11 Synrg Rpl37a Mus81 Uckl1 Rtbdn Fbxl7 Larp1 Mast1 Ankrd42 Hbq1b Wdpcp Vgll4 Stxbp6 Chpt1 Magoh Abcc12 Zfp11 Map2k5
Rsph6a Chka Chst7 Armcx5 C2 Fitm2 Cdc5l Edar Ccdc28a Cdipt Cct8 Ksr1 Evc2 Ighv1-55 Tmem205 Mpped2 Tirap Rwdd2a Nphs1 Ninl Gmds Calcoco2 Elp4 Mrpl49 Ovca2
Ggn Dip2c Trav13d-4 Fgf18 Kctd9 Bbx Klhl9 Ccne2 Sack1b Celf2 Ddb1 Gpsm2 Degs1 Abca17 Acaa1a Zglp1 Sec16b Ralgps2 Cep152 Neurog3 Timm9 Ins2 Serpina3f Phlpp2 Mrpl41
Tnrc18 Atp10b Slc26a6 Lck Zfp398 Nup58 Tpm3 Catsperg1 Tsfm Insyn2b Ap2s1 4930407I10Rik Ildr2 Zbtb22 Eno1 Mmp16 Usf2 Ccnt2 Mafk Pls3 Htatsf1 Ube2h Ppp4r1 Nipa2 Slc25a2
Rbm47 Smc4 Srcap Ubfd1 Arhgef2 Mmp14 Actr3 Antkmt Ldah Josd1 Pole3 Tada3 Cfap97 Wscd1 Rps15 Gnas Usp1 Vps9d1 C1s1 Etv6 Garnl3 Cipc Selenov Nrn1l Sorcs2
Myzap Clspn Plscr2 Nop10 Themis3 Emc1 Myo10 Arap1 Cbfa2t2 Srek1ip1 Tgfbrap1 Olig2 Dennd3 Id3 Rasgrf1 Trgv7 Ccn2 Rpl3 Boll Usp14 Dars2 Uimc1 Rgs19 Satb2 Tmem74b
Ahrr Cytip Cpsf4 Mrps14 Cnksr3 Ino80c Trmt5 Mpzl1 Prss35 Zbtb39 Alg3 Ddias Tifa Dyrk2 Ikbke Snrnp40 Rgs2 Pdia3 Polr1has Cd8b1 Syndig1 Esco1 Sfrp1 Zyx Pigw
Gm43302 Prf1 Ankrd34b Champ1 Dync1i2 Rspo2 Crhr1 Mbnl3 Slc25a19 Cinp Las1l Slc33a2 Sidt2 Rpn2 Prima1 Pcdhga5 Tmco6 Ctla2b Mn1 Septin8 Dhtkd1 Acat2 Cfap46 Xaf1 Ptk2b
Ppt2 Pdap1 Mtf2 Tkt Dmtf1 Rap1gds1 Fis1 Map4k5 Akap10 Bst2 Gnat1 BC034090 Stn1 Eya4 Ercc6 Pip4k2c Rexo5 Lrp12 Zbtb37 Ctps1 Atg4b Tyro3 Ptpra Osmr Astl
Trmt13 Tmem198 Cox10 Coa8 Ccdc102a Fchsd2 Grin1 Caskin2 Mtus2 Ctif Fmn1 Mrps22 Tcp1 Gstcd Timp1 Trdmt1 Pear1 Atp6v0a4 Cdc14b Arhgap35 Abl2 Palm Izumo4 Hbp1 Slc25a28
Abi3bp Kcnn4 Dgcr8 Ammecr1 Khk Foxn3 Nsd1 Scrn1 Ehbp1l1 Tmem25 Fbln2 Mtch1 Cbfb Setdb2 S1pr1 Wnt16 Slc39a10 Zfp536 Smpd3 Cenpo Proser1 Tm9sf2 Sema4a Akap11 Bcl3
Hk2 Slpi Tjp1 Micos13 Atp6v1a Tnc Rab5a Atp7a Tm9sf1 Daam1 Atf1 Cib1 Cd55 Ndor1 Klhl21 Ppwd1 Hrob Zgrf1 Golga1 Mtf1 Dpf1 Mc4r Ston2 Slc25a38 G0s2
Cyp2a5 Klhdc4 Cdh24 Cwc25 Ints2 Hoxd8 Stard3nl Ccdc186 Stat5a Nr1i2 Zfp609 Zfp738 Ccdc187 Aoc1 Esyt1 Cdc25a Rpl27a Rusf1 Ptpn13 Zbtb20 Rhoq Stx5a Slc8a3 Dync1h1 Glo1
Ogfr Gabarap Atp6v0c Spred1 Wdr74 Ryk Ube4a Mbl2 Rbfox2 Adamts5 Cyria Tssk6 Bloc1s1 Pkn3 Hsd11b1 Igbp1 Pcdhac1 Tpd52 Lrrc30 Aurkaip1 Zfp1005 Myo1f Cntnap3 Pmaip1 Azin1
Setd1a Sec14l1 Gnai2 Tln1 Tal1 Cdc20b Nrdc Minar1 Cope Recql Ppp1r11 Hspa2 Erlin2 Pten Pnpla8 Pdpk1 D930020B18Rik Stxbp3 Zfp236 Rapgef1 Tigar Cct4 Mrpl12 Dync2li1 Snx13
Slc44a1 B3gnt7 Nop2 Tpcn1 Zfp7 Tekt5 Lrfn2 Ssna1 Alox5ap Phf5a Pias1 Orai3 Phtf1 Depdc1b Itfg1 Ddx10 Clk1 Tex15 Pdik1l Igf1 Tram2 Uba2 Dnmt3a Mllt6 Rest
Hspa8 Rpl35a Unc5c Metap1d Zeb1 Olfml3 1700020L13Rik Ehbp1 Ccdc24 Snn Per2 Spns2 Sin3a Nphp3 Hspa4l Arl4d Ctsl Tmem135 Ttc1 Ccn1 Ppp1r8 Sparc Zfp532 Mfn1 Rpl36
Sec16a Nop14 Trbv30 C1qbp Prdx1 Hlx Btg2 Anxa11 Npepl1 Elmod2 Rps6kc1 Taf10 Lamb2 Pdcd5 Ddx42 Ankrd1 Snhg16 Gpr171 Mcts1 Bad Cd63 Plscr1 Mettl6 Ca5a Arhgap6
Cask Gpr68 Hemgn Prkch Pdzd9 Cnbd2 Appl2 Wdr25 Slc19a1 Clba1 Armh3 Naaa Dpysl3 Cpsf3 Rcl1 Hook2 Eef2kmt Nop16 Atxn7l1 Heatr6 Otulinl Slc7a1 Fgd4 Lrrc49 Tbc1d9
Htra2 Dpp3 Tmem102 Reep3 Cyp27a1 Zfp36l2 Hoxb9 Ciart Trbv23 Rab11fip1 Gtpbp3 Fam50b Ndrg3 Nrp2 Lhfpl6 Grik4 Arrdc4 Cxcl2 Mdm2 Rnf141 Fkbp2 Mtnd5 Gtf2h2 Stam Magi1
Ppp1cc Rps5 Prrc2c Trim16 Ofd1 Trav9-1 Stx3 Tnnt3 Gpcpd1 Top2b Ddx56 Muc4 Hpgds Ric8b Mettl27 Sumf1 Pak2 Rassf5 Arhgdib Cxcr4 Ddx31 Mettl23 Prpf6 Rap2a Lims2
Fut7 Ifit1bl2 Tmem41a Hecw2 Scaf8 Atp5pf Cpne4 Il2ra Slc38a6 Myo15b Polr3f Pgls Cbx2 Klhl13 Ifnb1 Spata6l Nck1 Aak1 Ndufb7 Pdrg1 Spry4 Pde4a Srbd1 Rwdd3 Siae
Inpp5a Mc2r Sycp2 Pkm Zfp513 Pcdhga1 Gja1 Rpl10 Usp42 Trappc9 Lsm12 Gpr153 Tnp2 Rsl1 Trim8 Trip10 Efr3a Sfxn2 Cd96 Nell2 Gorasp1 Ddx6 Bach2 Xpot Serpinb6b
Top1 Parvg Cept1 Gpd1l Vps29 Kdelr3 Gm11042 Nipsnap3a 2410002F23Rik Sympk H2-T24 Lipt1 Lrmda Zdhhc3 Sphk1 Nr2f6 Stk3 Sec24b Nmral1 Taf4b Snx21 Rtca Zfp82 Pex11g Tnfrsf11a
Trmt112 Sbk1 Btbd6 Zfp119a Por Fbxo47 Trbj2-7 Kat8 Atf3 Ube2d1 Napg Trav3-3 D630045J12Rik Dis3l2 Agpat5 Rapgef6 Tram1 Cwf19l2 Pcdha1 Slc30a7 Slc16a2 Tango2 Angptl8 Prss16 Tsr1
Scly Haus7 Uqcc4 Ext2 Adap1 Urb2 Ttc39d Smim29 Aqr Mier3 Cdk10 Fastkd5 Pprc1 Zfp809 Mx2 Uvssa Dtd1 Mrpl42 Brwd3 Tctn3 Adamts1 Zfp281 Cyfip1 Ttc21b Cd200
Hdhd2 Ciapin1 Pcyt2 Tsc22d2 Metrnl Erich2 Rbm33 Mcm10 Il1rapl1 Pitpnm2 Prkca Tpm2 Uqcc6 Slco4a1 Tm2d1 Gmpr2 Hs6st1 Slc38a12 Tbc1d31 Fam181b Irak2 Eral1 Akip1 Pdia5 Msantd2
Zfp142 Ca6 Slc2a5 Ep300 Zfp688 Socs5 Trmt10c Nfu1 Usp54 Ccsap Selenon Adra2b Smim1 Slc25a42 Lmf1 Bclaf3 Rilpl1 Slc1a3 Klhdc8b Igf2bp2 Kxd1 Scn3a Kras Hgfac Srsf7
Itch Dner Slc38a9 Gtf2h4 Rdh11 Tdrkh Exoc7 Lclat1 Ncam2 Prickle4 Klhl24 Aste1 Cep135 Mmaa Acvr1c Mdh1b Kifap3 Gid8 Ubp1 Serinc5 Pkd2 Polq Prkcz Cebpd Wdhd1
Atp8b3 Map2k1 Ctxn2 Abcd1 Bms1 Pxk Srgap3 Zdhhc6 Tnfaip8l2 Tomm6 Polr3d Kifc3 Brf2 Amer3 Sh3gl2 Magohb Pcdh1 Ptcd1 Zfp65 Nup205 Gcsh Ubr4 Mrps30 Rnf44 Tmem70
CK137956 Wars2 Atp1b3 Macroh2a1 Stk38l Lrrc75a Sgf29 Gtf2f2 C2cd2 Septin2 Mex3c Ift172 Sipa1l1 Nap1l1 Fars2 Ahsa1 Fv1 Naip5 Spout1 Entpd1 Fam47e Mcoln2 Zfp553 Map2k3 Mrps23
Il31 Fancc Clock Usp33 Gfra1 Znrf1 Atp23 Arl5b Gm10190 Elfn1 Erbb3 Pex13 Osbpl6 Tmie Rnf32 Adamtsl2 Smyd1 Snx5 Fetub Kntc1 Tcp11 Ppp1r12a Pdlim2 Dapk1 Rhoj
Epor Nedd1 Zfp457 Egfem1 Tradd Tef Cnp Pabpc4 Actr2 Slc25a29 Rxfp2 Abhd10 Cyba Rnf26 Mapk14 Vstm2l Ube2l3 Tmsb4x Tepsin Fip1l1 Drc3 Glrx2 Smarca4 Castor2 Fbxw7
Ndufaf7 Baiap3 Romo1 Clcn7 Abcc10 Tapbp Igf1r Tanc1 Camsap1 Use1 Usp50 Immp2l Cog5 Nsfl1c Pdia6 Wdr77 Map9 Tle2 Pex10 Gask1a Cdkn1b 4932414N04Rik Spg11 Spaca6 Btg3
Ube2g1 Ccdc163 Penk Itsn1 Tubgcp6 Capn3 Papss1 Nos1ap Pfkl Bag1 Ppp1r3c Uhrf2 Katna1 Popdc2 Ciz1 Iqce Airim Lpar1 Myl9 Enah Nek2 Paf1 Kcnip4 Ms4a19 Zfp800
Tff1 Fam168b Mtpap Dcp2 9530068E07Rik Rab1a Obsl1 Hif1an Sfn Hpgd Smim19 Usp13 Samsn1 Hdhd5 Eif4enif1 Ring1 Thada Tsc22d4 Rnf111 Ezh1 Hsd3b7 Ddx25 Pacrg Cdc73 Cd2bp2
Rin2 Abi2 Cotl1 Mcts2 Dusp2 Gm17535 Gmfg Rgs22 Klhdc10 Mtmr3 Sumo1 Ctbs Denr Trim3 Farsa Radil Get1 Pfn1 Gorasp2 Adcy2 Bcl2l2 Rnf19b Stk16 Psap Plec
Ywhag Zfp696 Trav8d-2 Gar1 Hcn3 Taf9 Pipox Prr23a1 Cnst Stt3a Flcn Fam234b Rab21 Wnk4 Spata6 Cxcl11 4930519P11Rik C1ra Etfbkmt Il21r Agpat2 Hif1a Zc3h11a Stard7 Nr4a2
Fam241a Fxr1 Cntrob Zfp646 Dact3 Ttc9c Prc1 Ift56 Mbd2 Gprin3 Psd3 Arid2 Eif1ad Snai2 Pja2 Col1a1 Il10rb Donson Phb2 Styk1 Btg1 Pawr Dnajb11 Eml1 Tsen15
Ubl4a Abcb4 Ptchd4 Ppp1r10 Mtif2 Commd9 Ergic3 Abcg2 Col11a2 Zdhhc14 Trmt61a Oip5 Zfp786 Bmpr1b AI854703 Rchy1 Sec13 Mtg2 Zmynd11 Mipol1 Zfp637 Aurkb Mettl5 Spindoc Irf8
Alk Bud23 Lbr Nuak1 Mon1b Vps37b Cenatac Canx Acbd4 Slc22a23 Rpusd2 Selenoh Dolk Robo1 Selenof Neil1 Alkbh3 8030441M13Rik Megf8 Cfap69 Zfp37 Ltbp1 Ccdc117 Samd10 Echdc2
Btbd2 Dipk2b Tmem37 Cxcl12 Brd3 Nmbr Lrrc41 Msh6 Stxbp2 Aldh5a1 Gigyf1 Pcdhga10 Rpl13 Atl1 Alcam Cttnbp2nl Snrnp25 Ubash3a Psmg3 Pik3cg Gm42878 Rab31 Hibadh Jag1 U2af2
Slc37a3 Wasl Traj41 Enpp6 Nqo2 Ndufaf3 Cfap206 Tdrd9 Relt Eprs1 Zc3h6 Fam117a Lancl2 Shkbp1 Efcab14 Zfp184 Hrh1 Sde2 Purb Homer3 Trav10n Tlk2 H2-DMb2 Stau2 Cul4a
St8sia1 Tmem256 Mrpl30 Tubb2a Praf2 Fgf1 Pcolce2 Msl3 Ccdc28b Phykpl Rrm2b Ppil6 Tmem183a Gm13271 Prep Hcls1 Psd Calu Zfp827 Kctd21 Xylt1 4933406P04Rik Gorab Prkn Cad
Trim28 Dnaja3 Rab35 Dipk1b Ifitm1 Cspp1 Bcr Erfe Tbk1 Gm20390 Tle4 Fli1 Traj49 H3c2 Lsm2 Lrpprc Rasd1 Prmt9 Sergef B230217C12Rik Grpel2 Iscu Mycbp2 Ntrk1 Ero1b
Zfp148 Clk4 Taf15 Drc10 Dock3 Cyp2w1 Reep2 Aldh18a1 Timm8b Ptov1 Phf20l1 Dvl3 Eif3g Trib1 Septin9 Atl2 Brd4 Akt3 Commd3 Lgals3 Syne4 Tex30 Helq Htra1 Hypk
Lgr5 Ss18 Ca12 Pcdh7 Hivep3 Lmnb1 Nr2c2 Il1rl2 Rasa2 Mtnd6 Arf1 Acin1 Stpg4 Pde3b Mapk3 Fads6 Cars1 Dnajc5 Pea15a Nolc1 Marcksl1 Trav6-2 Mmp11 Tank Rcn2
Zdhhc5 Ikzf3 Filip1l Sema7a Cep104 Rbpj Tmem216 Ift122 Arih1 Gm973 Gtpbp8 Rab33b Pex14 Gas1 Zpr1 Med9 D16Ertd472e Kdm7a Usp47 Sema4g Ap4e1 Klhl20 Srgap2 Trmo Nek9
Bcap29 Antxr2 Arl3 Aldh7a1 Gli2 Ppm1a Ppp2r5b Polg2 Plekhg4 Dennd2d Prmt5 Irf2bp2 Mvp Fbrsl1 Mocs1 Senp3 Gle1 Espn Gga1 Nme9 Zfp346 Tm6sf1 Gpx8 Mbd4 Herc3
Zbtb11 Idnk Exo5 Capzb Or4c3d Hsf4 Mrto4 Abi3 Vangl1 Arl8b Vps52 Ocrl Cdc42 Cdk19 Cfap410 Tasp1 Bspry Scrn3 Nfil3 Mnt Gm8113 Klf4 Glp2r Srsf10 Sh3bgr
Foxred2 Mtss2 Irf9 Tsnax Rundc1 Dbr1 Scai Zfp661 Vma22 Pold2 Trmt6 Lactb Ercc8 Tmem41b Stox1 Mcur1 Grem2 Rtf1 Edc3 Cdkn2aip Ghdc Ubald1 Efcab7 Defb30 Pcbp1
Wbp4 Snta1 Srrt Snx29 Zdhhc13 Corin Whamm Casd1 Cnot8 Ano6 Mterf3 Trav6n-6 Hfe Drc12 Prkab1 Rundc3a Tnip2 Casp9 Twf1 Dhrs11 Rcor1 Fam114a1 Bltp1 Wbp11 Gpr107
Alg10 Kcnb2 Igsf11 Id2 Galnt6 Uggt1 Ubl7 Usp40 Psd2 Setd3 Isg20 Slc16a10 Rnf40 Exog Timm17a Tuba1b Parp11 Tmem60 Sesn2 Yif1a Zbtb40 Adarb1 Ptprs Fam20c Rnft2
Irf1 Ccdc34 Cend1 Ufsp2 Pid1 H2ac20 Mfap1a Jak1 Mapk11 Ccnb1ip1 Aicda Asah1 Txn2 Mrm2 Suds3 Plekha6 Efhc1 Sap25 Fmo1 Zbtb17 Fastkd1 1110004F10Rik H2ac18 Dhx35 Akr1c20
Zfp212 Nsun6 Tpcn2 Gnai3 Gm11444 Serhl Irs2 Sh3bgrl2 Ube2j1 Traf5 Rab24 Irak4 Kif1b Acoxl Adgra3 Stk10 Gga3 Egln2 Trbj1-1 Psme3 Thnsl1 Crebrf Defb36 Dab1 Sipa1
Mtco2 Npc1 Cfap70 Slc12a6 Ttpal Rab8b Pik3r3 Npy4r Gm9958 Sltm Zbtb7a Kdm5b Kat6b Daam2 Chp1 Trappc6b Ndufb9 Map7 Pcdhb8 Ccdc59 Wsb1 Relch Shank3 Capn8 Ctsa
Lamtor2 Sox8 Dhx32 Or52a24 Tmem161b Tfcp2l1 Psen2 Gapdh Uqcc2 Patz1 Zdhhc18 Esr2 Tmtc2 Itprip Ginm1 Glce Gzma Rangap1 Agl Gm3468 Ccdc71 Col15a1 Tent5c Odf2 Rsad1
Uck1 Trbv1 Txn1 Peli1 Ubc AA474408 Ndufa12 Cct5 Egf Fam217b Akr1b8 Sart3 Dpy30 Gpr137c Trav7-3 AW146154 Rhot1 Fam162a Fdps Btf3l4 Nmnat1 Chrd Als2 Cdnf 2810408A11Rik
Slc35e4 Shq1 Pml Lgals12 Gad1 Dusp6 Hes6 Osbpl7 C1qtnf1 Mylk4 Ccnq Scg5 Mpv17l Gm12258 Chpf Neurl1a Zfp865 Abhd13 Gpr85 Gcdh Hps5 Gnb1 Tmprss5 Aasdh Ankrd50
Cux1 Uba1 Gcat Cox5a Mboat2 Cfap20 Pde4c Fndc11 Kcnj16 Nisch Polr1f Vim Trpm1 Atp2b4 Zbtb24 Cnih1 Slmap Zfp35 Gdpd5 Pus1 Tnpo1 Mims2 Galr3 Apoe Mmp17
Hyls1 Polr3e Maea Naa38 Lmo3 Trbj2-2 Wif1 Syce3 1700018B08Rik Zfp942 Nadsyn1 Basp1 Rwdd2b Spaca3 Ppm1h Fbxo42 Zfp874a Fancf Zfp428 Ccl5 Speg Ptpn9 Gba1 Zfp462 Ctu2
Adk Sgcd Mis18a Aar2 Slc2a3 Gpr88 Med28 Akna Adsl Senp1 Mkrn3 Ppp2r1b Dbil5 Nf2 Dennd4a Arhgap20 Zfp654 Zfp28 Zswim9 Mcu Pdss1 Ighv1-62-3 Vapb Hsh2d Erc1
Neil2 Mvb12b Nmb Ndufs7 Nek3 Elp3 Trappc2 Egfr Mlxipl Yipf2 Hdlbp Adamts8 Zfp579 Lce1h 4933408J17Rik Rpap3 Tfip11 Pigt Mgarp Lnpep Poglut1 Sdf4 Zranb2 Nme1 Dnajc5g
H3c1 Otud5 Cartpt Gas6 Trdj1 Tmod4 Tlr1 Dmkn Camta1 Mia2 Ipo9 Rad18 Sgca Ablim1 Cbln3 Gnptg Slc16a1 Hbegf Serinc4 Zpbp2 Dach2 Traj32 Ccdc126 Ssc4d Alg14
Derpc Cdip1 Hat1 Frmd4b Il7r Kin Ipo4 Trim24 Gsdma Klhl3 Csnk1a1 Ccnd3 Sptbn4 Scmh1 Dmap1 Obi1 Ca11 Zrsr2 Arl15 Armc7 Ark2c Ift46 H2bc12 Pacsin1 Kctd1
Chkb Enkd1 Zfp868 A330017A19Rik Tnr Slc30a9 Abitram Arhgef16 Lrrk2 Gsto2 Ndfip2 Kirrel1 Nol4l Angptl4 Sult6b1 Pi4k2a Lrrc51 Blmh Cmbl Tha1 Ccnd2 Zfp804b Tbc1d22a Muc1 Atp6v1c1
Leap2 Polr3a Foxo6 Angel1 Kcnh2 Acacb Tnfaip8 Fdxacb1 Chmp2a Eaf2 Rnf215 Twf2 Actr1b Kif2a Prr5 Golm2 Sub1 Marchf7 Mideas Il6 4930558K02Rik D8Ertd738e Mgp Glb1l Pbx1
Endov Parn Fanca Rps23 Gabarapl1 Rdx Sinhcaf Dennd6b Slc9b1 Gtf3c3 Pepf Zfp202 Arl13b Mmadhc Fzd4 Caln1 Mctp1 Map3k11 Lrrtm4 Dstyk Mtap Adamts3 Cd83 Msh5 Immt
Kcnrg Ube2b Kpnb1 Gtpbp4 Casq2 Mtg1 Hes1 Cdc42ep4 Nmrk1 Bdh1 Samd15 Rfc5 Acp6 Kif1c Pdgfra Ccdc40 Nwd1 Myh14 Tatdn1 Ark2n Pfdn6 Tmem161a Rplp2 Cpq Cycs
Slain2 Pla2g15 Ncf1 Eefsec Epb41l4b Dynlt1 Csgalnact2 Ccdc9b Tfap2c Dtx2 Psmg1 Svep1 Hs3st6 Samd5 Rab8a Fcna Paqr8 Esf1 Tmem40 Ccdc136 Lsm4 Arrb1 Gm11077 Alkbh1 Sptbn1
Zbtb8os Cyp2j9 Zfp768 Zng1 Sh3tc1 Cwc15 Folr1 Nubpl Cenpp Nucb1 Zfp606 Ctsh Tnpo3 Pgf Palb2 Chd2 Spmip7 Nlk Gata3os Pde5a Cul7 Mtres1 Acp2 Ptgr2 Acad8
Ndc1 Cfap74 Sirt6 Rrp15 Rbm24 B4galnt1 Rfx8 Tigd2 Fam171a1 Pdk2 Rbms1 Fpgt Apol7a Tspan4 Syncrip Oxsr1 Cetn4 Gins3 Pusl1 Brd7 Srrm3 Ptgfrn Tmed9 Hs3st1 Pknox2
Slc7a7 Sema3c Rad23b Kat2b Efna1 Ppid Ppib Cdkal1 Gm49342 Pank3 Nemf Entpd7 Tmem119 Mcm4 Orai1 Rnf152 Man1a Cbln2 Ackr3 Nxpe2 Ttc5 Sec31a Smo Tnks2 Kcnj4
Rorc Etl4 Or2f1b Camsap2 Manba Armc8 Rpl9 Gtf2ird2 Hipk4 Trpa1 Fignl1 Shf Ccr4 Bmal2 Mapt Ptgs2 Slc23a2 Gatb Nudc Chsy1 Pmepa1 Srsf3 Fuca1 Mrps18c Slfn8
Snrpc Cers2 Arhgap23 Slc6a12 Rfc2 Syne1 Dek Csrnp2 Ncbp2as2 Rasal1 Timp4 H2ac8 Zfp872 Qtgal Dus1l Cndp2 Ptpru Gm10801 Dusp10 Fem1c Spock1 Smc1a Chchd7 Wdr91 Timm44
Mettl18 Cpt2 Mknk1 Bace1 Otud3 Rpl10a Mthfd1 Hcar1 Gpatch2l Rcan2 Tnfaip1 Urod Rpl26 Pithd1 Elovl5 Mob3b Psmc1 Tbc1d14 Tmbim6 Plod1 Btn1a1 Psmb9 Vma21 Adam12 Pde10a
Mphosph6 Tmem69 Pno1 Tcf25 Cyp21a1 Bend3 Amz2 Amigo1 Sin3b Msh4 Aplf Armc6 Cimap1d Drc2 Ddx19a Mmachc Gngt2 Npr2 Stard8 Vwa5b2 Plac8 Usp38 Irf7 Bcl2l1 Rac1
Klf13 Shank2 Tinf2 Smim8 Ctr9 Nectin1 Supt5 Vav2 Ttll12 Tll1 2310022A10Rik Mcc Ceacam1 Pals2 Plagl1 Pde7b Necab3 Zfp90 Comt Tsga10 Mtfr2 Cimip4 Npm3 Ankrd9 Brcc3
Gm21974 Adcy9 Mylk3 Or5m13 Pcdh18 Scnn1g Rgs3 Usp32 Wee2 Acvr1b Swsap1 Il12a Tcf7 Plbd1 Kcnk5 Aacs Agfg1 Ap1s2 6030498E09Rik Hook3 Armc2 Dusp5 Ccl2 N4bp2 4930519G04Rik
Ap2m1 Micu1 Fbxo4 Chst11 Tmem138 Il10ra Fzd6 Fam3c Flii Pex6 Mlec Slc50a1 Cdk6 Slc7a10 Phkg1 Eepd1 Crcp Snapin Dpagt1 Ncoa1 Bag5 Dclk2 Pard3 Tufm Sybu
BC024978 Wwc1 N4bp2l2 Sp1 Gemin5 Natd1 Ppp1r14a Scml4 Il7 Rhoa Hmces Pak1 Alpl Fam13c Nfkbil1 Kifbp Pou6f1 Rps12 Stxbp5 Arl10 Sh3d19 Epc1 Ska1 Usp5 Tex24
Tubb5 Inpp4b Nomo1 Pcmtd1 Cnpy1 Slc52a3 Nme6 Zfp799 Wnt7a Fbxo48 Gpatch2 Adamtsl5 Rab43 Yae1d1 Junb Ptpn18 Cic Tcf19 Entrep2 Eif4e Ift38 Smarcal1 Apeh Pum1 Bicdl2
Cdk13 Selenos Snw1 B3gnt2 Tars3 Coq8b Matr3 Sgo1 Syt2 Lrrk1 Arhgap22 Mif4gd Zfp523 Tmcc3 Trbj2-1 Grk5 St13 Heatr5a Ociad1 Lrrc45 Mthfsl G6pc3 BC025920 Dux Shisa7
Ncln Ogg1 Klhl35 Fam193a Traj37 Cacna1s Ighv1-69 Ces2b Wdr75 Cd53 Mrpl45 Fxn Ccnl1 Morc2a Pih1d2 Adam11 Tuft1 Kmt2d Gfm2 Insl5 Got2 Vipr1 Eapp Runx2 Msh3
Lsp1 Ppp2r5d Robo3 B430305J03Rik Herpud1 Akap5 Tmem106b Hsd17b14 Ldlr Wac Mapk8 Atp10a Pde6b Flrt3 Ddit3 Prkar2a Zfas1 Prpf18 Polr3b Rps10 Rflnb Adamtsl3 Lmo2 Nr4a3 Dnaja1
Slc47a2 Zc3hc1 Drg1 Alyref Hectd3 Tbc1d1 Rab5b Tubg1 Gm43552 Bik Psen1 Pcdha2 Vti1a Cnot4 Rpp25l Kif18b Ltbp4 Igkv10-95 Ralgps1 Eif2b5 Ism2 Limd1 Pdgfrl Chd7 Zbtb5
Rabl6 Stk32c Sp6 Usp2 Ap3b2 Pax2 Ankrd13d Ppp6r3 Grsf1 Ogfod1 Mapk4 Mindy1 Gm5447 Bbs10 Aprt Mtnd4 Cdk9 Chil5 Nbn Dnajc12 Casp8 Slc13a2 Pask Cep170b H2-T25
Mtcl2 Nexn Krit1 Gmnn Pepd Eef1g Rapgef3 Smim33 Gpr37l1 Zscan20 Tmem263 Grik2 Extl3 Or10al7 Cbr2 Ptpn4 Appl1 Plau Fgf13 Skp2 Rnf115 Rnpep Cdc23 Wdr83os Gtf3a
Bnc2 Dcaf1 Ms4a4a Dcaf17 Rbmxl1 Helb Klhdc2 Pnrc2 Atp5mc2 Snai1 Btnl10 Osbpl10 Fsbp Zfp566 Med26 Sash1 Scrib Btbd19 Adgrl1 Rnf144a Mapkap1 Dhx29 Psmc2 Actr6 Bcl7b
Csrp1 Kcnk13 Gimap8 Cyth2 Umps Foxs1 Fat1 Prrg2 Lrrc24 Nol11 Gfod2 Epm2aip1 Dusp28 Zbtb4 Vwc2l Arhgef10l Trabd2b Nudt9 Prmt7 Srsf4 Dnajc21 Hook1 Enpep Pars2 Pfkfb3
Zfp157 Slc2a1 Hopx Shisal1 Psmd8 Acvr2b Pcdhb5 Slitrk6 Mplkip Palld Pdcl3 Mcm8 Gm29394 Clnk Stk31 Itgb2 Glod4 Map10 Oxld1 Pcdhga7 Slc4a7 Asb7 Map3k15 Anln Cdca2
Dcbld2 Kdm8 Gm10964 Rnf182 Nlgn2 Anxa4 Gamt Fyttd1 Ptch2 Rhbdd2 Laptm4a Stk25 Cntn5 Gm28557 Rhobtb2 Tapt1 Nudcd2 R3hcc1l Ccdc92b Mamdc4 Zfp282 Atp6v1g2 St8sia6 Raph1 Acvr2a
Cox19 Ier2 Traf3 Ppp1r12b Ccdc62 Lhfpl7 Cep120 Acat3 Twsg1 Or5p62 Ptger3 Sardh Gm5475 Tec Crygn Rnf139 Hhat Tpbg Sft2d2 Snx27 Szt2 Prkacb Snx19 Pld2 Rps6kb1
Nipsnap2 Syk Tmem247 Gid4 Rasa4 Ccdc107 Atg12 Mrgbp Snx3 Polr2h Trp53i11 Ip6k2 Smarcb1 Msrb2 Bccip Card14 Thrap3 Hspb6 Tdp1 Hdac5 Coil Golga7 Srrm2 Ppcdc Cox6c
Pcdhb17 Hsfy2 Cplane2 Rassf3 Atp8a1 Mob1a Prepl Fnbp4 Eif2b4 Resf1 Slc17a8 Zbtb49 Blm Hacd2 Dctpp1 Cirsr Ugt1a6a Ntng1 Gimap1 Vps18 Lama1 Pvr Ints4 Lrrfip2 Rom1
Zfp518a Usb1 Rragc Pcdha4 Mrps2 Sfr1 Zc3h13 Suclg1 Susd4 Plcxd1 St7l Wdr5 Pknox1 Dgkg Trav7d-4 Pdlim5 Ciao2a Zfp280b Rbm12 Ndufc2 Sema4b Eif4g2 Arhgap25 Nup210 Fbxo33
Actn1 Diaph1 Pop7 Ggnbp2 Gbp11 Zfp952 Zfp784 Phldb1 Gale Tspan2 Crtap Nipsnap3b Pou2f1 Dpy19l4 Ptgfr Zkscan6 Nabp1 Tmem260 Or10ak8 Jmjd7 Tmem164 Emid1 Il20rb Slc17a9 Rftn1
Morf4l1 Sun2 Ttc24 Rbbp6 Klhl18 Sik3 Garin3 Dclre1c Fzd2 Socs3 Ccdc91 Zyg11b Tax1bp1 Fubp3 Rexo1 Elapor1 Men1 Ddx49 Gm10800 Whrn Idh1 Adora2b Cracd Sec63 Stoml1
Yy2 Mrpl15 Sv2b Fmnl3 Gm10754 Gpbp1 Mtnd3 Mtnap1 Msantd3 Fbxl16 Phrf1 Arhgap4 Bid Ube2i Ago3 Pcdhgb5 Ino80e Ttc39b Zfp882 Ifi204 Itga4 Snx11 Rps13 Robo2 Ccdc182
Mst1 Snap91 Aggf1 Rnase12 Mrps18b Csk Zfp521 Clhc1 Gpc1 Thap1 Kdm6b Pgd Dram1 Ddx3x Plcg1 Cdh1 Pop1 Apcdd1 Evx1 Igkv7-33 Exoc6 Or2y6 Wdr89 Gnaz Prkcq
Scgb1c1 Rbl1 Nhlrc1 Mlh1 Mutyh Tgif1 Klf10 Cblb Nebl Hbq1a Scand1 Eme1 Adamts17 Ticam2 Rps26 Znrf3 Thop1 Scx Napsa Hmmr Faim Mrps27 Pcdha12 Eif4a2 Zfp263
Pemt Zbtb10 Pcolce Ccdc97 Sema4d Rgma Dop1a Cnot6 Tnfrsf26 Fbln7 Borcs6 Lamtor5 Mfap3 Tnfrsf13c Tbc1d10c Vmn2r16 Ccl7 Rpl15 Srpra Erlec1 Dnajc7 Ust Dido1 Lurap1l Vash1
Miga1 Gdpd4 Nat9 Inpp5f Wnt10b Abracl Snhg11 Zfpm1 Lyrm1 Stimate Grid2 Rps6ka3 Ttc23 Olfml2a Art4 Sik1 Otud6b Mybl2 Abat Pdcd2 Flnb Vamp5 Dffb Krt86 Nrg4
Smad6 Tbce Orc2 Csnk2b Trav19 Sacs Ubqln4 Lgr6 Baz2b Nkg7 Tnik Cabp1 Nptn Slco3a1 Kctd18 Actr10 Fos Kctd13 Rpl13a Zbtb33 Eif3f H2bc21 Ncor2 Has1 Kctd17
Cyp11a1 Atg2a Dvl2 Zfp663 Mto1 Ino80 Trim59 Tmem220 Spdye4b Lcor Bcas2 Fdx2 Smarcd2 Hexb Ldb1 Dnajc19 Zfp503 Sdhaf3 Cd37 Ypel1 Tlr2 Rnf31 Plag1 Lix1 1700009N14Rik
Myl12a Hmga1 Ckap5 Tmem101 Prkar1a Ppfibp2 Nrip1 Snx31 Ntan1 Elmo3 Tmem258 Acadm Extl1 Supt16 Srpk1 Gng12 Rab39b Pla2g2e Ubald2 Topbp1 Mrpl3 Zfp141 Grhl1 Hip1 Ncoa4
Nrgn Klf8 Tedc1 Nom1 Kirrel3 Zswim6 Mtmr2 Med17 Stfa3 Phkb Glrx Dennd2a Mboat7 Rps14 Stra6 Mycl Dsel Mars2 Ncdn Stx17 Fzd7 Dnaaf2 Fgd5 Adamts20 Evi5l
Ascc1 Ypel3 Gnb1l Camk2a Zfp974 Arhgef6 Ppp1r37 Ldaf1 Slc27a3 Plp2 Ccser2 Prickle2 Cog6 Gm28778 Dctn2 Tex14 Gab3 Hmgn2 Pcdhga9 Nckap5 Fam81a Pdxdc1 Txndc5 Col5a1 Serpinh1
Arl8a Kpna4 E2f3 Eif1b Usp21 C1rb Chrm5 Syt11 Arl6ip6 Abce1 Tvp23b Pmp22 F11r Ndufaf1 Naa35 Zfc3h1 Wdr12 P2ry12 Pkn1 Asic1 Cyren Ebf1 Pcdhgb2 Irs1 Cuta
Coq2 Afap1l2 Decr2 Klf2 Shisa3 Gramd2a Armc12 Tdrd5 Tbxa2r Neu1 Lrrc73 Xntrpc Sf3a3 Pced1b Tmem19 Dpysl4 Pum3 Exosc7 Ctla2a Ptgr3 Gabbr1 Marchf3 Zhx3 St3gal2 Spta1
Avil Rcor2 Dcaf10 Tmem215 Pcdh9 Siral2 Pabpc1l Nhs Pnpla6 Alad Endod1 Tle6 Usp45 Syde2 Swap70 Lats2 Fcmr G430095P16Rik Sash3 Rad1 Dhx33 Sec61bl Gtpbp2 Usp46 Camk2d
Sel1l Ints10 Pip5k1c Bbs12 Cdiptos Atxn7l3 Itga10 Nudt1 Gaa Necap2 Dld Zfp438 Trdj2 Dlx3 Dennd1c Krt80 Lilrb4a Pomk Zfp36l3 Mme Bscl2 Socs4 Abhd11 Shoc2 Cyp1b1
Smyd4 Fa2h Snx15 Slx1b Mrpl58 Myc Slc4a11 Manbal Il27ra Tcaf2 Glipr1l1 Arpc5 Mybpc1 Ahsa2 Tert Adamts6 Snx33 Ttc8 Asns Skil Dna2 Or7e165 Gstz1 Dcp1a Commd1
Vcpkmt Pdf Inpp5e Fbxl12 Surf2 Klhdc1 Hddc2 Akap8l Tra2b Ptprcap C1ql4 Ppara Dsg2 Pcdhb21 Gabarapl2 Npy2r Pdgfd Stk40 Ddb2 Slc35f3 Celf6 Prr16 Tslp Wasf2 Chek2
Gpha2 Gdap2 Tsen2 Pde11a Ikzf4 Adnp Wdfy2 Acad12 Adh5 Lrrtm3 Slc34a2 C1ql2 Fam124a Dcaf11 Lonp2 Mthfd2 Rnpepl1 Mxd4 Rps4x Asxl2 Chst14 Clip1 Stradb Foxk1 Zeb2
Pramel12 Htr2b Sfi1 Duoxa1 Acd Plppr2 Arfip1 Xpnpep3 Zfp420 Lamc2 Mapk8ip3 Baat Prkar2b Polr2g C3 Mob3a C3ar1 Ncoa2 Gspt1 Ptpdc1 Aox3 Gusb A630001G21Rik Trav3-4 Sec23a
Jakmip1 Wnk1 Sdc4 Adat3 Heg1 Rhpn2 Fcf1 Kdm4b Gnptab Lrrc4 Bag3 Slco2b1 Mgat4b Nat8f1 Tdrp Pitpnm3 Hsdl2 Pcgf1 Was Zdhhc1 Kifc2 Nacc1 Marchf11 Rbm18 Dgat2
Slc2a12 AW554918 Derl1 Iqch Evl Cebpz Ccdc159 Sntb1 Snrpd3 Cdkl1 Clic4 Rps19bp1 Sgcz Nfrkb Tsr3 Irgq Mon1a Bloc1s5 Oser1 Ephb3 Ndufs4 Zfp619 Map3k9 Capn2 Cox7a1
Slk Mdfic Slc10a7 Maml1 Fimp1 Timm23 Bcl9l Trp53bp1 Adprs Mxd1 Sec61g Dnhd1 Shb Vrk2 Gpr39 Lgalsl Pacsin2 Odad4 Vps35 Vezt Clta Dnajc22 Dph1 Med18 Glra1
Ccnf Ndufb10 Mia3 Ndufv1 Man2b2 Irak3 Hmgb1 Pld3
